GO term: heterochromatin formation
Species: Danio rerio
Database: Gene Ontology annotations
Description: An epigenetic gene silencing mechanism in which chromatin is compacted into heterochromatin, resulting in a chromatin conformation refractory to transcription. This process starts with heterochromatin nucleation, its spreading, and ends with heterochromatin boundary formation.
Identifier: GO:0031507
Synonyms: chromatin silencing; chromatin-mediated silencing; establishment of heterochromatin architecture; heterochromatin assembly
Parent terms: is a cellular component assembly; is a negative regulation of gene expression, epigenetic; is a heterochromatin organization
Child terms with annotated genes: regulatory ncRNA-mediated heterochromatin formation (9); heterochromatin boundary formation (1); facultative heterochromatin formation (2); constitutive heterochromatin formation (15)
Aspect: biological process
Evidence codes: IBA biological aspect of ancestor; IGI genetic interaction; IMP mutant phenotype; ISS sequence or structural similarity

Genes annotated directly (6):
- nsd1a (nuclear receptor binding SET domain protein 1a): acts upstream of or within, IGI with ZFIN:ZDB-GENO-230510-11 PMID:35356281
- nsd1b (nuclear receptor binding SET domain protein 1b): acts upstream of or within, IGI with ZFIN:ZDB-GENO-230510-11 PMID:35356281
- spty2d1 (SPT2 chromatin protein domain containing 1): involved in, ISS
- suv39h1a (SUV39H1 histone lysine methyltransferase a): involved in, ISS
- uhrf1 (ubiquitin-like with PHD and ring finger domains 1): involved in, ISS
- vrk1 (VRK serine/threonine kinase 1): acts upstream of or within, IMP PMID:37429068

Genes annotated directly: involved in, IBA (22):
bahd1, bap1, baz2a, baz2ba, cbx1a, cbx3a, eed, ezh1, ezh2, h2ax, h2az2a, hdac1, hdac8, hist1h2a10, kmt5aa, kmt5ab, rsf1a, si:ch1073-153i20.5, smarca1, smarca5, smarcad1a, smarcad1b

Further genes annotated to more specific terms (21):
- tdrd9 (tudor domain containing 9)
- suz12b (SUZ12 polycomb repressive complex 2 subunit b)
- atrx (ATRX chromatin remodeler)
- tdrd1 (tudor domain containing 1)
- bend3 (BEN domain containing 3)
- mbd1a (methyl-CpG binding domain protein 1a)
- mbd1b (methyl-CpG binding domain protein 1b)
- atf7ip (activating transcription factor 7 interacting protein)
- setdb1a (SET domain bifurcated histone lysine methyltransferase 1a)
- tdrd5 (tudor domain containing 5)
- tdrd3 (tudor domain containing 3)
- piwil2 (piwi-like RNA-mediated gene silencing 2)
- si:ch73-41e3.7 (si:ch73-41e3.7)
- arb2a (ARB2 cotranscriptional regulator A)
- trip12 (thyroid hormone receptor interactor 12)
- setdb1b (SET domain bifurcated histone lysine methyltransferase 1b)
- suv39h1b (SUV39H1 histone lysine methyltransferase b)
- suz12a (SUZ12 polycomb repressive complex 2 subunit a)
- piwil1 (piwi-like RNA-mediated gene silencing 1)
- sirt2 (sirtuin 2 (silent mating type information regulation 2, homolog) 2 (S. cerevisiae))
- znfx1 (zinc finger, NFX1-type containing 1)
